adenylate cyclase-inhibiting G protein-coupled glutamate receptor signaling pathway
Macaca mulatta, Gene Ontology annotations

An adenylate cyclase-inhibiting G protein-coupled receptor signaling pathway initiated by glutamate binding to its receptor, and ending with the regulation of a downstream cellular process.

Identifier: GO:0007196
Synonyms: adenylate cyclase-inhibiting G-protein coupled glutamate receptor signaling pathway; inhibition of adenylate cyclase activity by metabotropic glutamate receptor signaling pathway; inhibition of adenylate cyclase activity by metabotropic glutamate receptor signalling pathway; metabotropic glutamate receptor, adenylate cyclase inhibiting pathway; metabotropic glutamate receptor, adenylyl cyclase inhibiting pathway
Parent terms: is a adenylate cyclase-inhibiting G protein-coupled receptor signaling pathway; is a G protein-coupled glutamate receptor signaling pathway
Aspect: biological process
Evidence codes: IEA electronic annotation

Genes annotated directly: involved in, IEA (8):
GRM1, GRM2, GRM3, GRM4, GRM5, GRM6, GRM7, GRM8
